# ZNF830 (zinc finger protein 830)

Organism: Homo sapiens
Source: ChEA3 tissue library, retina
Content: genes co-expressed with the factor in samples of this tissue

Co-expressed genes (300):
RP11-419C5.2, CTC-459F4.6, CYP4F27P, NPIPB6, WDR88, ZNF17, SLC6A19, NPIPA5, TBX21, C16orf46, ZNF177, AC009060.2, CYP4F62P, TCP11X1, RP4-801G22.3, FAM209B, NUDT10, GCNA, CEP76, RAB9B, RP11-114H24.2, LDHBP3, XAGE2, ARX, GPR139,
KCNH4, SLC35F3, RP11-416L21.1, VN2R17P, RP11-168P6.2, SEPTIN12, CTD-2561J22.1, EEF1B2P2, UBE2HP1, RP11-566K19.5, RP11-108B14.4, NPM1P23, CH17-5A7.1, IQCH, NCOR1P1, CHRNA9, OR5AK4P, AKAP17BP, SSX4, SSX4B, RNGTTP1, HSPE1P16, LARP1P1, KLHL10, CTD-2319I12.9,
BAK1P1, RIOK3P1, POLR3GP2, RTL9, SOFU1, RPL26P31, HMGB3P17, RPSAP34, OR2S1P, CRIPTOP7, LLNLR-304A6.2, HNRNPA1P67, C19orf84, RP13-210D15.8, RP11-386M24.1, RP11-266I3.7, CTB-85P21.1, HNRNPA1P71, RP11-722G7.1, RP11-152F13.10, AP000593.6, RP4-775C13.1, BNIP3P41, B3GNT2P1, ASTL,
KNCN, TAAR2, RP11-471G13.2, OR2Q1P, OR10J1, POM121L8P, RP11-472E5.3, DPH3P2, RP11-468N14.09, LY6G6C, RP11-191A15.4, RP11-314A15.2, RP11-216M21.4, RP5-964H19.4, ELK1P1, TRAV15, PCNPP2, LINC03052, RP11-95P2.4, IGHD3-16, TRBV9, OR10H1, IGHV1OR15-9, RP11-568J23.7, RP11-405F3.2,
HDGFL1, MTCYBP8, RP11-341A22.1, RP11-178C3.7, RP11-435I3.1, FKBP4P8, SS18L2P2, HAUS4P1, RP11-557C9.3, RP5-836E8.1, RP11-486M3.2, CSTP2, DEFB112, RP11-758I14.2, RPSAP62, RP11-483E23.7, RP11-750I4.2, CTD-2282P23.1, SLC9A3P2, OR7E5P, CTD-2314B22.2, ABCD1P3, CYP2A7P1, RAB9BP1, FKBP4P2,
OR4R2P, OR11H2, MTND1P33, CTC-457E21.5, IGKJ3, SRRM1P2, KRTAP4-5, OR5BN2P, RP11-192C21.3, VN1R7P, OR5G1P, SLC20A1P1, GPM6BP3, IGLV10-67, RP11-453N3.7, RP5-937E21.1, RP11-558F24.2, RP11-417L14.1, RP11-259P15.1, RP11-395A23.1, AP000361.2, TRMT112P1, HMGB3P5, RP11-298E10.1, GOLGA6L17P,
IGHV3-63, VN1R66P, OR4K5, TSKS, RP11-697E23.1, RP3-388N15.2, RP3-455H14.1, IGLL4P, RP11-459O16.7, RP11-483E23.9, RP1-43O17.1, UBE2V1P11, RP11-340M11.1, RP11-32B5.2, GAPDHP27, TTC24, SNRPGP6, AC106883.1, RP11-560A7.1, MTND3P5, RP11-1036E20.7, RP11-132M7.2, MAPRE1P3, ADAM6, OR10X1,
RP1-153P14.3, TXNP7, RP11-322L17.1, AP000351.13, ACTBP1, OR51A2, NTF6A, ADAM20P3, PRKACG, RP11-101K23.1, RP11-294L11.1, SDHCP1, TRIM64, TSPY5P, RP3-455E7.1, RP3-428A13.1, SPDYC, SOHLH1, SDR42E2, GS1-600G8.4, ERVW-2, OR5D14, RP4-742C19.12, HNRNPA1P65, CCNB1IP1P3,
REXO1L8P, MTND3P17, ASGR2, RP11-388E23.4, RASIP1, MTCO2P20, OR4A46P, IGKV1D-33, IGKJ5, BNIP3P32, TAAR9, IGKV1OR2-2, CTD-2117L12.3, PCMTD1P1, AC016561.1, OR4C15, IGLVIV-66-1, AC007969.4, RP1-215K18.4, ZNRF1, ARL2BPP7, TPSD1, PRR9, RPA2P2, RP11-72M10.2,
HSPE1P14, CEACAM21, OR8H2, OR7E46P, RP1-102E24.6, FRG2IP, AC008850.3, AC013269.5, GAPDHP53, PDE4DIPP1, OR5F2P, RP11-393B14.2, RP11-212J19.1, NTF6G, CDX2, RP11-613F22.7, RP1-241P17.7, RPL32P34, MRPL50P2, RP11-149F8.4, RP11-10L12.1, BNIP3P35, RPEP2, RP11-56P9.4, MRPS15P1,
IGLV2-33, AL662852.1, AL929561.1, BX248413.1, CR388407.1, CR547123.1, CR933783.1, GATA1, OR4F5, NPM1P11, RP11-325E5.4, SNRPGP11, MTND4LP22, MYO5BP1, KRT25, RP11-397G17.1, IGLJ1, MTND6P12, AWAT1, AC023491.2, HMGB3P27, OR10G1P, MIPEPP2, SYF2P1, RP11-576N17.4,
OR10H5, ZNF74, RP4-816N1.8, GAPDHP15, VN1R4, AKR1B1P6, RP11-572C15.3, MARK2P11, RP11-169K19.1, KRTAP13-1, OR4A41P, RP3-359N14.1, API5P2, RP4-633H17.2, DUX4L45, ZFP82, FABP12P1, KLK1, OR5H8, NF1P10, IGKV1D-32, RP11-104C4.2, REG3G, OR5D18, SATL1
